Organism: Homo sapiens
Source: DIANA-TarBase v9 (part 1 of 2)

Targets supported by Chimeric fragments (10):
DACH1, IRAK4, KCTD3, PCDH9, PRDX3, SMAD7, ULK1, ZFP69, ZNF180, ZNF354B

Targets supported by Chimeric fragments, HITS-CLIP (15):
ANKRD50, ARL6IP1, DDI2, DLGAP5, EED, FAM216A, FBXO30, GOPC, KCNK1, LARP4B, MED24, PCDH7, PPP4R2, TCERG1, TIMM17A

Targets supported by Chimeric fragments, HITS-CLIP, PAR-CLIP (12):
- RBM12 (RNA binding motif protein 12)
- CAPRIN1 (cell cycle associated protein 1)
- NAP1L1 (nucleosome assembly protein 1 like 1)
- ARID5B (AT-rich interaction domain 5B)
- SSH2 (slingshot protein phosphatase 2)
- TNRC6C (trinucleotide repeat containing adaptor 6C)
- FBXO28 (F-box protein 28)
- SCAMP1 (secretory carrier membrane protein 1)
- TNPO1 (transportin 1)
- NOTCH2 (notch receptor 2)
- YWHAH (tyrosine 3-monooxygenase/tryptophan 5-monooxygenase activation protein eta)
- STK24 (serine/threonine kinase 24)

Targets supported by Chimeric fragments, HITS-CLIP, PAR-CLIP, qCLASH (1):
ZNF281

Targets supported by Chimeric fragments, HITS-CLIP, qCLASH (1):
CAMTA1

Targets supported by Chimeric fragments, PAR-CLIP (1):
- ZNHIT6 (zinc finger HIT-type containing 6)

Targets supported by HITS-CLIP (3629):
SHROOM3, PGM1, CCDC82, SEZ6, CAMK4, STX7, MSI2, NOC2L, IRX3, OPRD1, ST6GAL2, NUDT12, EEF1AKMT2, ZNF879, PEG3, RNF103-CHMP3, CLASRP, MED26, CHMP2B, TRIM2, NUP214, ZNF143, LRRC8D, ENSG00000288721, DNER,
MRC2, PCDHA3, RBM12B, ESRP1, TAGAP, BMP2K, C5orf24, DSCC1, PCDHGB1, PIP4K2B, DIMT1, ZNF704, XIAP, GARS1, PROX1, CAMK2B, UBE2N, SPINT2, SPIRE1, DHCR24, KCTD12, PRKAR2A, C1orf74, EDEM3, MRPL12,
CAMK2D, RMND5A, ST3GAL2, RPE, PQBP1, SDR16C5, MTMR11, BAG3, CADPS2, RGMA, TMEM178A, KLHDC2, SLC71A1, LRPPRC, EPHA7, FAABTP, ANKHD1, GOLGA8A, ENSG00000286268, COX18, SEC62, RSPH3, PRMT3, MSH3, AOPEP,
FBXO7, MKLN1, ADISSP, ATXN7, RCAN2, ENSG00000259171, EPRS1, TMEM181, RTEL1-TNFRSF6B, ARFGEF1, NFYB, AP5Z1, BBS7, ADCY9, HIF1AN, CARMIL2, POU3F2, MRPL30, ENSG00000261147, ATP8A1, PLOD2, RUNDC1, MT2A, BCL2, PDHX,
RND3, TSPYL4, PUS7, EIF2AK3, AGPAT1, ZDBF2, BLOC1S5, RPS6KA5, USP7, EIF4EBP1, ENSG00000266086, STK16, TBL1X, CENPC, MSMO1, PHACTR2, RPAIN, OPCML, RABL3, ZFAND6, KDM5A, PPP4R4, LMAN1, GRIN2B, SNAP91,
HACL1, GLI3, SPECC1L-ADORA2A, CFH, RTL10, PRELID3B, RNF2, NRDC, RNF169, PCDHAC1, MOBP, RIT1, MPDZ, SLC20A1, KIF11, WEE1, FMNL2, PRAG1, BCL11B, FCHO2, BRD10, PCDHA7, ZIC2, FZD3, YIPF3,
USP54, DLG3, ECI1, RPL22L1, DISP1, AGPAT5, NOS1AP, DPH1, KIF21B, ANK3, IFT80, ARNT2, PRP4K, IARS2, PITPNB, ST8SIA4, HOXC8, CRELD1, BCAM, RBM41, NBAS, SH3GL1, TSPAN7, DNMT1, GLRX2,
DVL3, LIMK1, UNC80, CCDC117, CNTN3, PSMC3IP, E2F4, ANKRD46, ENSG00000283782, SIRPA, ERMP1, ENSG00000288640, ZNF804B, TXLNA, CRISPLD2, GMEB1, ZFX, ENSG00000286165, AHCY, ST8SIA3, SEPTIN4, EFNA3, HLF, RNF223, SUDS3,
FAT4, GPRASP3, QSOX1, FUT8, BACC1, CCNJ, CFL2, FZD7, CELSR2, ITPR2, IGF2R, LNX1, BICC1, DDX5, GABARAPL2, SIK1, ST18, CCSER1, POLR3H, CTNND1, PHF24, PNLIPRP1, MMP16, KLF6, NFIC,
SACK1D, ZNF445, B4GALT5, TASOR, ADGRL2, SERP1, EXOC5, LRP1B, CTBS, WIPF2, NCAPD3, LGALS3, PPT1, RPS28, PI4K2A, GRPEL1, CYP7B1, PSD, PIGS, MED17, ENSG00000258653, PLS3, FKBP1A, NOTCH3, WASHC4,
PLK4, ITGB7, RAB3GAP2, LMBR1, COL1A1, BHLHE22, DNM3, UBR1, ZNF23, TM9SF1, MORC3, EML2, POLR1B, MRPL17, GLRB, CSMD1, WDR90, WDTC1, NTN4, PPP2R5E, KNDC1, SLC4A10, PVR, CYCS, RAD50,
KALRN, GGCX, ANKLE2, RBM33, UGGT2, XRN2, RC3H1, XRN1, TOM1L2, ANKRD52, SPOCK1, GRM5, BCL7A, ING3, CNTNAP5, RIC8B, TRIT1, SKI, ZNF25, NFE2L1, SALL3, GAPVD1, GPD2, EPHA3, PTP4A2,
CNTNAP1, MIS12, MED10, CLOCK, VWF, SOS1, SCN1A, PDK3, CARS1, FHL3, BTBD1, RFX5, SLC35F6, MAGED1, EXOC4, ENSG00000285130, SETMAR, PPP4R3B, CALCB, COG1, SIDT2, SLC9A6, PNMA2, RALYL, NUDT5,
UNKL, FBXO8, RRP36, IGFBP1, LOX, STARD4, CELSR1, BIRC3, VEZT, TAF5L, SSR2, OSBPL1A, LCLAT1, FHL2, MIGA1, MINDY2, ZNF100, KARS1, CDYL, VTA1, ITGA9, NUCKS1, SCARB2, TNFRSF11B, DDX50,
TRMT13, CCDC138, PEX26, CHPF, PCDHGA6, ABHD5, HTATSF1, RSBN1, NDUFV1, CCNYL1, DARS1, PPIF, PIP4P2, ZNF84, MAPK14, ZCCHC3, APMAP, DLAT, SIN3A, LPGAT1, GPHN, MAN2A1, YOD1, ANGPT2, HNRNPUL2-BSCL2,
HEG1, IDE, CHST7, LGALSL, MESD, DEPDC1, RBBP7, UGT8, GSR, GPCPD1, LANCL3, NEUROG2, WDR6, STAG1, MDN1, TSPAN13, ENSG00000276418, DECR1, CDH7, ELF5, TMSB4X, C8orf34, PTS, ASXL3, RASEF,
NEMP2, ABCD2, FKBP7, TMEM9, LIN7A, MAST4, FGF2, FOSL1, SRFBP1, EFNB3, ATL2, NXPH1, OSR2, ZNHIT1, ARHGAP20, BRCA1, AURKB, SEC24D, ASCC2, INA, SRGN, ENSG00000256646, SLC30A4, SLC12A5, SLC9A3,
VTI1B, PABIR1, SPTBN2, KLHL9, NPEPPS, SGTB, GALNT3, SLC7A2, RPS8, PHF12, SLC35A3, MYO1B, EFNA5, PGLS, ISG20L2, MYO19, IFRD2, CYLD, MRAS, TOP2B, DDHD1, TENM1, PCDHGA9, NOVA1, ZNF426,
RAB9A, MFSD6, EPHB1, EFEMP1, SLC37A1, ACTR2, FOXP1, DDX21, RUNX1T1, TMEM87A, B4GALNT3, FRMD5, NT5DC3, TM4SF1, ATP10D, MRPS10, FAM107B, THNSL1, PCDHGA4, ZNHIT2, TXNDC15, PDE1C, LPCAT4, PREB, GNAS,
MYNN, TNFSF10, MXI1, TRIM56, LIN9, PCDHGC4, PMF1-BGLAP, GPR107, AKAP7, GSPT1, IRS1, SLC17A5, NANS, PRRG1, ERBB4, CCNA2, ZCCHC8, AARS2, C3orf70, ABCC9, SESN2, ODAD4, CAPZA1, NUDCD3, TGIF2-RAB5IF,
ARHGAP44, ZNF638, PLEKHA2, SLC38A4, ABRAXAS1, SENP7, DRAP1, CLIP4, CDC42BPB, CEP57, EGFR, GPR37, WDR36, ULK2, PCDHA9, AGTPBP1, PPP2R3A, GPS2, ADRA2A, HSD17B7, PKIA, TMEM183A, TBC1D30, GABRB1, GOLT1B,
PODXL, OXR1, COL11A1, RCN1, PKNOX2, MANEA, FJX1, RPS3, PTPRD, SULF1, IMMT, PIGT, PMF1, RPP14, MAP7D1, ARHGEF17, ENSG00000256500, SCG2, GUK1, AKAP9, HMGB3, PEDS1-UBE2V1, ITGA2, CHST9, LUC7L3,
GLIS1, PCDHGB5, KBTBD11-OT1, NUDT16L1, ADAM28, VMP1, RASAL2, NBEA, MCMBP, NOP2, ENSG00000290315, KCNJ4, ATCAY, SLC25A38, MME, ENSG00000268173, EDC4, ZFP28, REXO1, LPAR2, KCNK6, GOLGB1, PRXL2A, PLCH1, F2R,
CPLX1, SYNJ2BP, NCOA1, CHMP4B, MTX2, IGFBP4, SLC25A40, AGPS, MGAT3, CC2D1B, SDCCAG8, CCNE1, LMBRD1, FAT3, EPHA6, DNAJB6, MYO5B, EP400, ELK4, TBL2, C4orf54, REG1A, PRKAR1B, TRIQK, TMEM14A,
HIRA, LONRF2, NCAPG, JARID2, ANKAR, FLVCR1, CDON, AP1G2, CMTR1, HAUS6, CLASP2, TMX2-CTNND1, UNC13C, CEND1, SYNPR, SMCHD1, DAXX, NELL2, CASK, ACVR2A, NAGK, RBM42, HMCN2, IRAK3, RHOV,
PCDH11Y, SIN3B, KAT7, NRP1, CHURC1-FNTB, SCN9A, STAM2, TPRG1L, TUBGCP2, DDX1, LAPTM5, CACNB4, ADK, NT5C1A, DYRK2, SLC4A7, EXTL3, PCDHGB2, HPCA, ACBD3, ZCCHC14, IREB2, LRRC59, GPRC5B, ANXA11,
ACACA, TAF10, UBASH3B, DDX39A, COPA, CNNM4, SLX4, PRXL2C, VDAC1, BTAF1, RCOR3, CENPH, MGAT5, CTSS, VMAC, CXCL12, DEMA1, INPP5F, PRPF38B, CCNT1, RELN, NR2F1, PIP5K1C, PRKAA2, PRELP,
ABCB8, ZBTB43, CSTF2, RMND5B, ZNF251, ENSG00000255835, LBR, SLC35F5, MGAT4A, P2RY2, HAPSTR1, LDB2, ST3GAL4, HGSNAT, QRICH1, IFIT2, ATF7, SKIC2, ACOX3, GRAMD1A, MRPS27, TTLL3, EIF3A, RNF144B, CCL2,
SMG6, KIF21A, TOPBP1, OAT, SSX2IP, RNF146, TBC1D14, LINGO2, ZNF664, USP20, SEL1L3, TRIR, SHKBP1, SEPTIN11, MYB, ZBTB44, NCS1, UGGT1, EPB41L2, DDAH1, GFOD1, CAPN7, PBX3, ARHGAP11A-SCG5, THNSL2,
DNAJC16, SMNDC1, ENSG00000285708, JUNB, ENSG00000284461, RBL1, MAST3, TMEM170B, ADORA2B, EML6, DCLK2, CDYL2, PCNX3, AHNAK2, PCDH19, YTHDC2, KIF3B, MTOR, CENPK, NRCAM, PLA2G12A, CACNG2, GAS2L3, F8, ATG7,
RANBP3L, MYEF2, ADCY3, MEGF10, ERAL1, TACC1, TUB, AEBP1, LRCH1, SRP9, AGAP3, LGI2, ENSG00000286001, METTL2A, KCND2, ENDOG, NIPA2, FNDC3A, PXN, GPR158, ZNF573, GATC, LYPLA2, TGFBR1, MCM7,
STXBP6, EMP1, HMG20A, CDKN2C, CHD1, FZD4, USP6NL, PLEKHB1, CORO1C, FNDC5, BLM, CAD, PSMA2, MIPEP, ZNF680, TSFM, VEGFC, SERPINH1, LRP12, ENSG00000289700, SEMA6D, SLC1A2, ECHS1, ZNF442, HSPD1,
SERPING1, OSTM1, CELF5, PITPNM2, CILK1, ATMIN, CFLAR, SCYL2, ATP5MF-PTCD1, PIGG, BIN1, HERC1, TFAP2C, IRF9, L1CAM, RPLP0, DOCK2, SUGT1, CCDC7, TRAPPC4, SLC27A4, GPR153, OXSR1, NRARP, KMT5B,
NFIX, BDH1, PIP4K2C, HDHD2, ADAMTSL2, CEMIP, RAB22A, SCG3, LGI1, MBIP, TCP11L1, NIFK, DCAF16, NUS1, MBTPS2, ZNF880, TBK1, SLC17A9, USP13, CACNA1C, ZNRF2, F13A1, NIT2, HMCN1, PACSIN1,
CTBP2, ZBTB18, FBXL17, DAB2, VRK1, RAPGEF5, PRKCA, CPNE6, VDAC3, RGPD2, SPTSSB, BZW1, MINK1, ATXN1L, FIGNL1, PPFIA2, MVD, ENSG00000285645, UBE4A, ZBTB8A, PTPN21, TMEM45A, UQCRB, ANKH, IL1RAPL1,
GABPB1, SLC9A9, SEPTIN3, CCAR1, PCDH1, MCF2L, ZCCHC24, FOXRED2, DLGAP1, RNF220, SCAP, P3H1, CCDC137, MTMR7, PDE7A, MOXD1, PCDHA4, HIC2, LMBRD2, DNTTIP2, SLC25A11, RAI14, EPM2AIP1, PIK3R1, ADAM10,
WIPI1, CEP43, HNRNPDL, GRB10, PPP1R12A, TAF4, UBAC2, CHIC1, SEC31A, BRIP1, NQO1, PDPN, MYO10, RASGRF1, SMOC1, GLRX, ENSG00000283321, TMEFF2, MID1, ANKRD2, CEP192, B4GALT6, INTS13, ASCC3, ABHD3,
DENND4A, MASTL, ZNF644, SLU7, ERLIN2, ENSG00000289697, PDCD4, THSD7A, ING2, UBC, RPA2, KANSL1L, ENSG00000258677, ATP9A, EIF4E3, IQCJ-SCHIP1, FRMD7, GSKIP, MALT1, FGF13, PELO, DYNC1LI2, SLC44A1, DENND5A, PCMTD1,
GRIN1, UTP18, PCDHGB4, SLC1A1, UNC5B, NMT1, CELF4, RRAGC, PCDHGA10, BECN1, ARHGAP32, QARS1, RESF1, A2M, LRBA, PDPK1, UCHL3, ABCA3, SETBP1, PAICS, LYST, MAML1, AGAP5, HSPH1, LRRC8E,
SPATS2L, B3GAT3, SPOP, NOP14, ENSG00000287694, ZNF106, ANAPC4, NCOA7, NOL11, TSKU, TMTC3, TBC1D2B, NTRK3, PAK2, GNA13, HNRNPH2, MRPL50, EIF5, MYLK, CLIP1, KCNJ6, EIF5B, USP9Y, PPP1R3C, ENSG00000259522,
HECW2, ARFGAP3, FAM76B, SETX, CREBRF, PCLO, MARCKS, ZRANB1, GCNT2, CAMK2G, TOR1B, ADAM23, TRIP11, MYT1L, NEIL3, LRRC58, ENSG00000290230, ZNF527, ST13, SFXN2, TAGLN3, NIPBL, PCDHA8, MICAL3, C1QL2,
SRP72, CLINT1, RMP24, SLC25A24, SP2, TLE4, MYBL2, LSM8, DDX52, CGNL1, MAP1B, DTNA, SLC36A1, TTC32, UTP14C, MTF2, CAV1, ATG4C, WDR45B, NUP107, USP1, ZCCHC9, TCIM, SYT4, SCAMP2,
NCAPD2, STRADB, GNB4, UACA, DEK, FGFR1, PTPRT, TENM4, NEK4, ABCE1, SELENOW, CFB, CNST, VPS41, POGZ, CERS2, CTNNBL1, CDC25A, SLAIN1, LRRFIP1, PLRG1, ENSG00000251357, UGDH, TARDBP, ROCK2,
TMEM43, FOXP4, ATG2B, ETS2, TNKS2, UBR3, WASHC2A, CRY2, ZNF160, TRERF1, PPP2R2B, PHLPP2, PER2, EIF3L, CSNK1A1, EDNRA, PLEKHA5, OLA1, MRPL35, CYP2R1, AIF1L, INTS9, ZNF24, JUP, ZDHHC14,
EMC4, CFAP20, CLPB, HSPE1-MOB4, FGD6, ZRANB2, LIFR, NT5DC2, BCAS3, ZC3H7B, CYRIB, MAPK13, BMPER, PIK3C2B, NKX6-1, LARS1, TUBD1, CDKL2, COPS3, ABI2, COL4A1, ALDH3A2, CCT6A, CREM, TYRO3,
FAM199X, ENSG00000262304, RNF130, PIBF1, SCN3A, DDX6, GLI2, PDAP1, EXOSC6, NAA35, ADORA1, LPP, BRWD3, BCAT1, CPSF2, TUBGCP5, RALGPS1, COPS4, GLUD2, TTC28, TMEM150C, ELL2, CXADR, KCNA3, ZEB2,
AMN1, KLHL20, AKAP6, SCAMP3, SLC41A1, PNN, LGALS8, P3R3URF-PIK3R3, CDC40, SOX3, SNAP29, UBR2, SENP2, PAG1, WDR48, REPS1, ENSG00000286239, CFAP36, NID2, CDKL3, CD46, WDR35, NTNG2, ENSG00000248751, PCDHGB7,
PCDHA5, NADK2, KLHL5, RAB3C, NSUN3, ISYNA1, NDEL1, RAD1, LZTFL1, YEATS4, USP9X, LRRC8B, RIIAD1, GMPS, CEP44, ENSG00000284952, LIPG, EPHB2, ENSG00000244255, CD2AP, ACSF2, VPS18, MPHOSPH10, TFG, RAD17,
NIPA1, NR1H2, CBX5, SLC39A6, IPMK, GNB5, ADGRF5, RIGI, NOP56, THOC5, NFE2L3, USPL1, EPAS1, LANCL1, SORCS2, SUPV3L1, SDHAF2, NDFIP2, CRNKL1, RYR2, DMPK, ZKSCAN8, H2AC20, ABCB7, PPARA,
FSAF1, MED14, BICD1, PDE8B, MAP3K20, HDDC2, RALY, MMGT1, STYX, HEY1, ENSG00000284057, FH, EIF5A2, ANK2, DSCAM, CRYM, ZFP37, NRF1, TNPO3, DDX24, SRSF1, GPRC5A, FBLN1, HNRNPK, MOGS,
SMAD2, ARMC10, UNC79, RSC1A1, ALDH7A1, CPA4, SCRT1, POLQ, GSK3B, TMEM63B, PPP2R1B, TRAF6, NIN, REEP3, TP53BP1, ZFYVE16, PDGFRA, DUS4L, GPAT3, ZDHHC21, UBE2D1, ARK2C, CELF2, PMPCA, IGF2BP3,
SLIT3, LDLR, PPP1R18, USP46, ADAMTS1, TLCD4-RWDD3, MRPL39, RPA1, SYT16, SRSF11, NIPSNAP2, SNRNP40, TVP23B, ATAD3B, IGFBP3, COX5B, LAPTM4B, NT5C2, GAB2, UBE3C, CEP120, RAB27B, SYT7, MTARC1, FKTN,
ITPRIP, FLRT3, ZBED1, PACRGL, ACAA2, ENSG00000262660, SCG5, FCHSD2, CTTNBP2NL, MSANTD3, ELOVL7, ZNF681, LNPK, MPZL1, SEL1L, MAP3K2, KNTC1, CKAP2, MRPL42, PCNX1, YIPF5, PLAGL2, CTR9, CDC42SE1, TSHZ1,
TMEFF1, WASF1, ACOT13, KLF3, ADAM22, INTS14, MRPS28, LACTB, WDR75, RPS10-NUDT3, HOXC10, DNMBP, AGPAT3, CSNK1A1L, TLE1, CDC73, CALCOCO1, DGKD, LPCAT2, EEF1E1-BLOC1S5, RBM28, ZNF410, SATB2, PRPF6, FAM111B,
PSMA3, DPH3, JAG1, RSRP1, PCM1, PAK1IP1, ANKRD10, SFSWAP, LRP1, CCPG1, CCDC88A, CAPN2, KCNJ3, ENSG00000258529, PI4KA, PFDN1, UNC5D, HDAC7, NAP1L2, TACC2, AFF3, KCNC1, MED11, ENSG00000261611, ADAM8,
SZT2, WWP1, ROBO1, PPID, KPNA5, ARL14EP, NEURL1, ATG13, ASPM, CTTNBP2, JMY, MIF, DOP1A, SYNE2, ENSG00000258539, USP48, MTFR1L, SPG7, HMGXB4, GMFB, DYNC2I2, DUSP18, SRSF5, PDGFA, SPARC,
KDM3A, SLC7A11, RBM27-POU4F3, PBRM1, NCOR1, GNAI3, PHF20L1, CLPTM1, DNAJB11, AIMP2, RNF141, EHBP1, NSF, AMD1, USP53, KDM3B, MYH15, XPR1, VAMP2, BNIP3L, TIAM1, AQR, SLC38A2, SCOC, PRPF19,
DPH2, MAP3K3, HEATR6, GREM1, SMARCD2, PTPRQ, RELCH, NFYA, GTF2A1, LTN1, SH2B3, TSC2, ITGB5, FERMT2, PCDHGC5, SMAD5, MED19, ABR, CPD, ZDHHC23, GTF2I, ISOC1, LONP2, MSANTD3-TMEFF1, NAP1L3,
DDX3X, NR3C1, SRR, TCEAL7, RANBP9, SLITRK5, CERS6, HIGD1B, CDCA7, SCRN1, DCX, SH3BGRL3, DYRK1A, PGM3, MED15, TGFB2, OSBPL11, GEMIN5, NPC1, ZNF483, DDX19B, RAB33B, TRIM9, CADM2, KPNA1,
NOTCH4, NHERF1, C14orf132, STK40, RBFA, ZNF45, CRACD, PGP, CACNA1E, PCDHGB6, CIRBP, TRIM3, CENPI, WASF2, RGS7, RAPGEF4, ARID4A, THRA, RFX3, TRAPPC13, SLC16A2, ADAM9, KIF16B, MAP1A, CEP250,
CNR1, PPM1L, HAX1, ITGB8, LCOR, TMEM236, PRSS2, EXOC2, MDFIC, COG5, MDH2, BAZ1A, CARNMT1, SIAE, CAPRIN2, SFT2D3, ST6GALNAC5, CDR2L, DCBLD1, OSBPL3, PPIP5K2, SYNDIG1, DLG4, PDE4B, HADH,
PABPC4L, UBP1, ZBTB6, SMARCA5, SEMA3F, SOWAHC, ABCD3, NPC2, HCN1, RSU1, WIZ, CACNA1H, ENSG00000258465, CLDN5, ENSG00000257921, ECPAS, MMUT, LOXL4, TRMT1L, GLG1, RLF, PITPNC1, TMEM8B, ABCB10, PSMD11,
LAMB1, GPATCH2, MIS18A, LAP3, TMEM38B, MT1E, SIK3, CDK7, AKT3, KDM6B, AKAP10, PRRC2B, ERC2, HIVEP2, SLC35C1, STXBP3, DAAM1, KEAP1, PRKD3, GTF3C1, VWDE, HMOX1, GNS, EXOC1, SULF2,
CRIM1, VKORC1L1, CKMT1A, TMX3, TLN2, TLCD4, CHCHD4, PPA2, BZW2, ZNF804A, ENSG00000266302, CAMSAP2, G2E3, PPP5C, KIAA2012, BOP1, CRCP, RHNO1, SOWAHA, NEURL1B, AP3M2, BAIAP2, PRKCB, GPR155, KIF13A,
DNMT3A, BCCIP, PTCH1, PARD3, ZDHHC13, FAM8A1, POLDIP2, EHMT1, CSTF2T, IGSF3, DEPDC5, WDR89, ABTB1, PMS1, ZNF736, GFM2, LARS2, ENSG00000203546, FGFR3, DDX60L, CCDC88C, DIRAS1, ABCF2-H2BK1, RAD51, FABP1,
RHOBTB1, GPR135, ENSG00000141979, PBX2, DTWD1, PHF20, PHLPP1, DCUN1D3, TMED10, GALNT13, KIAA1671, RTF1, NAP1L4, ADI1, ATP6AP2, CLDN3, SNRPN, ACLY, TTK, KYNU, FRMPD3, VAMP1, RNF10, LHX1, ACSS2,
BCL2L2-PABPN1, BAG2, MRPL34, GRM3, AMIGO2, CLPX, SELENOS, PCDH11X, CBFA2T3, ZNF654, PAPSS2, DYNLL2, PDIA6, AKTIP, PCDHA11, DDIT4, RTN3, TENT2, LMO4, SNAI1, DERL1, NALF1, ALCAM, CUL2, ACVR1C,
PHF6, FGFBP1, GTF3C3, C8orf33, KCNA4, ETV1, EPHA4, TOMM22, SLC60A1, TF, STX1B, THAP2, RFC1, NECAP1, GOLM1, DERPC, TMEM168, TRIM25, ENSG00000285526, RASA1, CCDC85A, CACNB2, LMX1B, GPSM2, BARD1,
TNS1, GOLGA3, STK39, PPA1, TMEM120A, FRS2, ARHGEF12, ERGIC3, OPTN, FAM171B, ABCA5, FNTB, BOK, ANGEL2, MMD, SUMO1, RECK, ARX, RSRC2, KIF2A, ZSWIM6, PTPRM, UBE2B, PABIR2, ZHX3,
PMS2, ACSF3, TRHDE, RNASEH1, LRRC28, SSBP2, CTDSP2, DNAJC2, TARS3, HINFP, TIMP1, MNAT1, ARCN1, PGK1, C4B, AGL, RYBP, TBC1D12, SCAF4, REV1, NRBF2, LGR4, CNNM2, PYCR2, MAN2C1,
SDHB, PPP2R2A, PRKCSH, MPHOSPH8, HDAC11, EDIL3, TADA2A, FOSB, SPG11, APOB, ELAPOR1, KCTD16, BCLAF3, ADD3, HIPK3, C3orf80, TRAM2, API5, NEB, PANX1, CEP70, MAMDC2, PHLDB1, LAMA3, SRM,
HSPA1L, DYNC1I2, ENSG00000259529, MEIS1, NCALD, EDRF1, ZNF501, ZBTB39, DAAM2, CLSTN2, CRISP3, MEF2C, ATP5PF, PCDHGC3, ATP5PB, WDR91, AZI2, NUDT16, NRXN2, KDM4B, GPR63, C1orf56, MARF1, SPOCK2, SCCPDH,
THOC1, SALL1, EIF4E, DBN1, WDR17, YWHAB, SNAI2, SPRING1, COX10, STMN4, SDC3, PCDHGA7, GPM6A, HSD3B7, SMAD3, RAB1A, PCGF2, ENSG00000273398, HEATR5A, FNBP1L, ENSG00000263809, RUFY1, G3BP1, NIF3L1, GRIA3,
IL13RA1, INO80E, ARV1, RAB5IF, ENSG00000250349, ZMYM4, KIAA1549L, CTNND2, TRAPPC9, PCDHGA11, ARL5B, TMEM178B, ENSG00000283228, RAB30, RAI1, FBRSL1, DNAJC13, ADAM32, ZBTB42, DUSP19, IRF2BPL, QNG1, DYNC1I1, ENTPD6, ARHGAP11B,
PARG, GIPC1, ESCO1, PRPSAP2, CD47, NAV1, BBS2, NUP85, CHST10, TET1, ILDR1, KRT7, ITGA1, ENSG00000285897, STAT5B, ENPP2, GPI, ADARB1, TASOR2, DNAJC10, GABRB2, MAGEH1, GUCY1B1, HIVEP1, TSLIG3B,
REV3L, SDAD1, ENSG00000288698, RAP1GDS1, AMFR, SPRYD7, RPS6KA6, RSPRY1, NSMCE3, VPS13D, ARHGAP1, GUCY1A2, TKT, NPAT, ALDH6A1, KLHL23, NDRG3, PRDM8, SRGAP1, ARIH2, DYNC2H1, SKP1, PPP6R1, CDH13, ENSG00000273155,
KANK2, ATXN1, ADIPOR2, MARK1, MTFMT, DEDD, SLC7A14, RASSF2, CAPG, TTC9B, ZBTB26, SLC4A4, SAMD4A, ZC3H6, SPRY1, NOL4, TCEAL1, LLGL2, CEP76, SLITRK6, EIF3E, ZNF324, EMSY, RNF24, FAM184B,
SYBU, SLC8A1, LRP6, SAMD8, SP4, TRIM37, NUDT2, ANKRD34C, SLIT2, PPME1, PAQR8, SEH1L, PDZD8, KCNA1, ENSG00000289694, PSMB8, TMA16, VSTM2B, KIF3C, CDH8, PATL1, OCIAD1, GRIK3, NYAP2, MAP3K9,
IPO13, SIMC1, NR4A3, MARCHF4, KLHL36, PSMB3, PDK1, GPR157, AP1AR, ANO8, SYT2, PCGF3, DHX32, DPYSL3, ATRNL1, NAA30, ITGA6, GRIA4, KIF5C, NTRK2, ARPC4-TTLL3, SPATA7, NCDN, MYH10, ENOX1,
RPS15, HMOX2, MAST1, G6PD, SCAF11, COL6A3, TIMM10B, PLTP, SORCS3, KLF10, TTLL7, HACD3, CPSF6, EFNB2, MACIR, NTPCR, CUL5, CDK5, MRS2, USP34, SNX6, RPRD1A, NRXN1, FAM222B, BBS4,
DRAM2, CAB39, BRD8, TNFRSF21, GOT2, STAT3, MATN2, FKBP15, UCHL1, AKAP11, RASA3, ASNSD1, PCDH8, PRTFDC1, MAL, CDK5R1, TTC19, RNF145, RNMT, NISCH, MSH2, KIF18A, SEPHS2, MIOS, CEBPG,
AGK, EPB41L3, URI1, NALCN, R3HDM1, RANBP2, PTPRA, BRAF, ENSG00000285238, GLUD1, PDS5A, MARVELD2, KCNH1, C5orf15, TATDN1, SPICE1, DIXDC1, NARF, SOCS1, CCDC32, KSR1, CIRSR, RAB4A, TFDP2, NAPA,
WAPL, PFN2, XPO6, GREB1L, ANKRD12, MAMLD1, SNX18, PGAM1, HDAC4, PI4KB, KCNH7, COPB2, ENSG00000257065, PSMD7, IRS2, MTIF2, C3orf62, CAMK1D, TNFRSF10B, PTPRZ1, LMO7, EPG5, DNM1, DZIP1, HTT,
IFRD1, KLHL8, RNASE4, SYDE2, NCAM1, OSBP2, DPP9, SECISBP2, CEP85L, ZC3H15, STK38L, RCAN1, DTYMK, C19orf12, PCTP, ZSCAN31, PRKCI, FOXJ2, RBM18, NEURL4, ATP2B1, RPS6KC1, ALG2, MARK2, TRIOBP,
CSTF3, AFAP1, TRAF3, TPBG, VPS36, WDR11, NUP160, RBM5, LYRM7, FAM193A, ZFAND3, ENSG00000284946, FAM133B, EXOC6, SLC5A6, MTCH1, MAD2L1, PPRC1, ZNF507, MATR3, DOCK7, NACC1, CASKIN1, RASGRF2, HNRNPA3,
PEX3, SDHA, CARMIL1, APPBP2, VPS45, SIK2, SPTLC2, WRNIP1, TDRD1, CTSB, SNUPN, DNAJC24, ENSG00000265118, PXMP4, PGRMC1, FN1, DGCR8, MAGT1, MLH1, ELFN2, ARFIP1, PTDSS1, GAB1, CCDC71L, PIGX,
SHH, ENSG00000282278, LRIG3, PATZ1, TPP2, QRSL1, VCPIP1, TBC1D32, NCAM2, PRKG1, ZNF181, SAMD12, ENSG00000288684, TBCK, STMN2, ZZZ3, ATXN7L3B, PAM, CRTC2, SH3BP4, ATP6V1B2, CCND2, AMER1, AHSA1, UQCRH,
RBM14-RBM4, ZFYVE9, HLTF, SPATA2L, RFX6, CCDC80, LPIN1, ENSG00000285253, UPF3B, ZNF543, SHPK, NDST1, CRYL1, FST, CPNE4, PLEKHH1, ASNS, MED8, PSAT1, UQCRC1, SNX4, MED25, TXNIP, STXBP4, AMMECR1L,
HELZ, THY1, ANGPTL2, TFR2, WDR47, IDI1, SUCLG1, NEUROD6, TRIM59-IFT80, ADAMTS6, B3GALT5, MOSPD2, ATP8A2, MCTS2, WDR44, PLXNA2, CNKSR2, PTK2, ATR, GALNT18, ENSG00000256566, COA6, AACS, C11orf87, SLC25A37,
AMZ2, TRAPPC8, UQCRQ, PCDHB11, PLCB1, SPSB1, RPL9, PTK2B, ARID1B, FASTKD4, SMC6, LRRC7, BDP1, RET, USP32, ACSS1, TATDN2, CCT4, TLE3, ANXA5, C21orf91, NOC3L, PFKM, PCDHGA1, NR2F2,
LRRTM3, CTRC, BRD3, ANKRD42, UBAC1, ZNF624, FHOD1, FGF9, USF1, CCND3, SPAG9, LHX6, NDRG1, PLXDC2, ARPC1B, CHMP3, PLEKHG3, INPPL1, NAT10, ABCC4, LRPAP1, ATP5MK, ZBTB7A, RPAP3, HMGXB3,
TP53BP2, CTNNBIP1, GARNL3, CNTNAP2, TMTC4, STC1, PDCD6IP, DHTKD1, S100A10, CSTF1, PIK3R4, KCTD20, SYNPO2, ELAVL2, TAF15, H2BC21, ATP6V1C1, SARNP, DOHH, LRRN3, ADGRB3, MPHOSPH9, POLR2K, RND2, ATRX,
PHETA1, PPIG, PTPRN2, SNTB2, TMEM237, SEC24B, DENR, SLC6A15, ESRP2, RAB11FIP4, ATF6B, KLF7, GCHFR, AASDHPPT, NACC2, SOX11, LIG4, BTBD8, ZMYND8, ERCC6L2, CALCOCO2, GNL3, DPP10, RWDD2A, ETAA1,
KLHL24, AMER2, TBC1D25, FAM24B-CUZD1, TSPAN3, DCXR, KANK1, SERPINE2, PNRC2, LTV1, ATP8B1, FMR1, ARHGAP24, GIT2, KPNA3, STOM, ME2, ELP2, RPAP2, DMXL1, DEDD2, EIF2AK4, TAOK3, DNAJC11, CACNA1B,
ATP5F1A, ZNF133, PTPRG, ZNF562, APBB3, RAB23, GOLGA7, TTC12, TNFRSF6B, SCLT1, DOCK4, ZFP36L1, LRRTM2, DEF6, ARMCX5-GPRASP2, UQCRHL, RSPO3, ZNF669, COQ9, MRPS30, MTDH, GATA3, CALN1, SOCS7, PLXNA1,
EML5, SV2A, PCDHA12, CEP290, MFN1, MIS18BP1, ZFP91-CNTF, CA8, PXDN, CXCL8, GPR88, PRLR, ENSG00000285330, ELOVL5, PCDHGA5, ATF4, REST, TBCCD1, PPP1R10, NSA2, ZKSCAN3, ADAMTS12, SLITRK1, THOC2, PCF11,
ATXN7L1, GRM2, FAM171A1, ENSG00000241489, DUSP8, ZNF141, VEPH1, REPS2, TNPO2, CNN3, RAP2A, ZNF205, SLC16A7, PDK2, ATRN, CNIH4, MTSS1, MGAT2, TSPAN18, PSMD10, KITLG, WDR3, PIH1D2, DUSP1, IBTK,
PTP4A1, TEP1, TMEM131L, COG2, CPVL, GATAD2B, SLC25A36, TRAF4, KCNIP4, NDST3, BRINP1, SLFN5, EIF2S1, CUL4B, NUDT1, DIP2B, FOXA1, LOC128706666, ENDOD1, MACROD2, SYNJ1, TMEM65, GGNBP2, MAP9, UBE2V1,
SREBF1, VEGFA, RGPD1, RBMS3, PPIP5K1, SPOPL, ANO7, DROSHA, FOXG1, LYRM1, HTRA1, IDS, GTF2H5, DTX3, ASCC1, H2AX, TTBK2, POLR1E, DCC, CNOT7, SERPINI1, LETMD1, MCM3AP, CXXC5, MTREX,
TLCD5, TSPOAP1, NGDN, ACSL1, TRIM26, SH3RF1, POU6F2, PUM3, CMAS, SMC5, TCEAL4, ZNF845, C9orf78, MOB4, CFAP97, KHDC4, FBXL5, HSDL2, CEP97, RIOK3, PCDHA6, ASB13, BTG3, SLIT1, ENC1,
EPS8, ATP11B, SUSD1, POMP, RNF14, GRWD1, CDKN1C, CEP135, MARS1, MB21D2, PSMF1, SESN3, CASD1, RCHY1, TATDN3, DHX57, IQCK, SEC63, ARMC8, TBX3, TMEM50A, UBA2, PTPN4, GTPBP2, CMTR2,
AFTPH, RNF13, RAB8A, RAB6B, MNS1, NWD2, DOLK, AIP, PCDHGA2, COG7, TWSG1, SAP18, FOLH1, PIANP, ZBTB11, ACADSB, CPT2, MEX3B, LIMCH1, RMP64, ADGRV1, ZNF14, ARHGAP17, UCK1, DISP2,
ZNF277, FXYD3, TMEM9B, CHCHD10, RMDN3, RUNDC3B, PLXNA4, SOX6, OCRL, ARAP2, ARPC1A, YY1AP1, XPO7, ZIC4, SYAP1, TEX264, OSBPL8, GNPNAT1, GABRG2, ATP2C1, SEC11A, BTBD7, CCDC28A, SMYD5, ZZEF1,
APBB2, PIK3CA, LIG3, ANP32E, RTN1, RCAN3, SLK, B3GALT2, NDUFS1, NAV2, USP3, NPTXR, MYO16, SEC61A1, ZNF441, UBE2K, KIF13B, ENSG00000261915, DDX3Y, DEPDC1B, ZXDC, CLIC1, PCP4, POT1, ARHGEF9,
CDAN1, TOP2A, STAU1, METAP1, RDH11, FAM217B, CIPC, HOMEZ, HCFC1, UQCRFS1, CYFIP1, CDH11, ANAPC13, FYN, SEPTIN7, CKS2, GPR83, BCAR3, OXNAD1, BLTP3B, SCAPER, TUT4, CMTM4, LPAR4, PPP4C,
MIA3, CXXC4, ZNF667, SF3B2, HERPUD2, KDM5B, SERINC1, NRBP1, GREB1, ERCC6, ODC1, PPIL1, POLK, TSPYL1, ZNF383, SVEP1, RSF1, UEVLD, ZNF629, RASGRP1, IDH3B, ZBTB21, THAP1, LRIG2, ENSG00000289720,
BAALC, SLC2A4RG, MAZ, LOC122539214, CLDN1, PRNP, PROSER3, SLC71A2, PCDH18, RNF19A, NIBAN2, CDC5L, UBR7, ARPC2, ELOVL1, ENSG00000250264, CNNM3, GOLM2, CX3CL1, EIF2S2, UAP1L1, RHPN2, RNF34, CDC14C, FMN1,
NPLOC4, ZDHHC7, SNX10, PCDHGA8, TCFL5, CAMKV, REEP5, CPLX2, G3BP2, BUB1, RGMB, U2SURP, PTCD1, ZNF823, ATP6V0E1, CRACDL, ZCCHC2, SIPA1L1, POLR2B, PRKCE, UHRF2, UCHL5, GBA2, JPT2, CTSZ,
PARP14, NUP153, NME6, C3AR1, SREBF2, OSBPL5, GZF1, AHCTF1, TMEM196, DRD4, TSC22D3, RNFT1, KCND3, DHDDS, CDC42SE2, SIPA1L2, TMOD1, HSPA12A, GSTM4, COLEC12, DCAF8, GPATCH8, CRY1, TMEM18, ST3GAL5

microRNA: hsa-miR-33b-5p
